Organism: Homo sapiens
Source: Harmonizome dataset GO Molecular Function Annotations
Set type: molecular function
Association: gene-molecular function associations from curated gene annotations
Measurement: association by literature curation

Genes (24):
HSD17B7, HSD3B2, HSD17B11, NSDHL, HSD17B14, AKR1C1, HSD17B2, DHRS9, HSD17B1, AKR1C3, HSD3B7, HSD17B8, HSD11B2, RDH8, HSD3B1, SDR42E1, AKR1B15, HSD11B1, HSD17B6, HSD17B3, HSD17B4, AKR1C4, HSD17B10, HSD17B12

Set: steroid dehydrogenase activity, acting on the ch-oh group of donors, nad or nadp as acceptor
Catalysis of an oxidation-reduction (redox) reaction in which a CH-OH group acts as a hydrogen or electron donor and reduces NAD+ or NADP, and in which one substrate is a sterol derivative. (Gene Ontology, GO_0033764)
Link: http://amigo.geneontology.org/amigo/term/GO:0033764
